Organism: Homo sapiens
Source: CellMarker 2.0
Tissue: Blood vessel
Condition: normal

Marker genes (1):
- PTPRC (protein tyrosine phosphatase receptor type C): reported as CD45; experiment (PMID 31230554)

Cell type: Leukocyte, Blood vessel
Cell Ontology: CL:0000738
Papers: Characterization and Gene Expression Analysis of Serum-Derived Extracellular Vesicles in Primary Aldosteronism. Hypertension (Dallas, Tex. : 1979) 2019 (PMID 31230554)
